microRNA set: PEMT
Species: Homo sapiens
Database: miEAA, miRTarBase mature

microRNAs (1):
- hsa-miR-124-3p
